Organism: Mus musculus
Source: miRecords validated targets

Validated targets (1):
- Myc (Myc proto-oncogene, bHLH transcription factor): PMID 17438130

microRNA: mmu-let-7c
